TG(16:0/20:3n6/o-18:0)
Homo sapiens, Harmonizome dataset HMDB Metabolites of Enzymes

Link: http://www.hmdb.ca/metabolites/HMDB44360
Set type: metabolite
Association: protein-metabolite associations by manual literature curation
Measurement: association by literature curation

Genes (34):
- APOA1 (apolipoprotein A1)
- APOA4 (apolipoprotein A4)
- APOA5 (apolipoprotein A5)
- APOB (apolipoprotein B)
- APOC3 (apolipoprotein C3)
- APOE (apolipoprotein E)
- CD36 (CD36 molecule (CD36 blood group))
- CEL (carboxyl ester lipase)
- CES1 (carboxylesterase 1)
- CETP (cholesteryl ester transfer protein)
- CPT1A (carnitine palmitoyltransferase 1A)
- CPT1B (carnitine palmitoyltransferase 1B)
- CPT2 (carnitine palmitoyltransferase 2)
- DGAT1 (diacylglycerol O-acyltransferase 1)
- DGAT2 (diacylglycerol O-acyltransferase 2)
- LIPA (lipase A, lysosomal acid type)
- LIPC (lipase C, hepatic type)
- LIPE (lipase E, hormone sensitive type)
- LIPF (lipase F, gastric type)
- LIPG (lipase G, endothelial type)
- LPL (lipoprotein lipase)
- MGLL (monoglyceride lipase)
- MOGAT1 (monoacylglycerol O-acyltransferase 1)
- MOGAT2 (monoacylglycerol O-acyltransferase 2)
- MOGAT3 (monoacylglycerol O-acyltransferase 3)
- MTTP (microsomal triglyceride transfer protein)
- P4HB (prolyl 4-hydroxylase subunit beta)
- PLB1 (phospholipase B1)
- PNLIP (pancreatic lipase)
- PNLIPRP1 (pancreatic lipase related protein 1)
- PNLIPRP2 (pancreatic lipase related protein 2 (gene/pseudogene))
- PNPLA3 (patatin like domain 3, 1-acylglycerol-3-phosphate O-acyltransferase)
- PNPLA4 (patatin like domain 4, phospholipase and triacylglycerol lipase)
- SLC27A1 (solute carrier family 27 member 1)
